# structural constituent of nuclear pore

Organism: Drosophila melanogaster
Source: Gene Ontology annotations
Aspect: molecular function
Evidence codes: IBA biological aspect of ancestor; IEA electronic annotation; IMP mutant phenotype; ISS sequence or structural similarity

The action of a molecule that contributes to the structural integrity of the nuclear pore complex, a protein-lined channel in the nuclear envelope that allows the transfer of macromolecules.

Genes annotated directly (8):
- Nup160 (Nucleoporin 160kD): enables, ISS; IBA
- Nup154 (Nucleoporin 154kD): enables, IEA; IBA
- Nup153 (Nucleoporin 153kD): enables, IMP PMID:17682050; IBA
- Nup54 (Nucleoporin 54kD): enables, IMP PMID:17682050; ISS; IBA
- Nup205 (Nucleoporin 205kD): enables, ISS; IBA
- Nup75 (Nucleoporin 75kD): enables, ISS; IBA
- mbo (members only): enables, IEA
- Ndc1 (Nuclear division cycle 1): enables, ISS PMID:16779818

Genes annotated directly: enables, IBA (5):
- dsx-c73A (doublesex cognate 73A)
- CG14712 (uncharacterized protein)
- Nup214 (Nucleoporin 214kD)
- CG43711 (uncharacterized protein)
- Mgtor (Megator)

Genes annotated directly: enables, IEA; ISS; IBA (9):
Nup107, Nup133, Nup188, Nup35, Nup58, Nup62, Nup93-1, Nup93-2, Nup98-96

Identifier: GO:0017056
Synonyms: nucleocytoplasmic transporter activity
Parent terms: is a structural molecule activity
